# CTD-2201E18.3

Organism: Homo sapiens
Source: miEAA, NPInter precursor

microRNAs (4):
- hsa-mir-210
- hsa-mir-6838
- hsa-mir-107
- hsa-mir-32
